# KINGS-1

Organism: Homo sapiens
Source: Enrichr library DepMap CRISPR GeneDependency CellLines 2023
Set type: genes whose CRISPR knockout reduces the fitness of a cancer cell line
Resource: https://depmap.org/

Genes (589):
PCBD2, ARHGEF5, TSC22D2, HSD17B10, WWTR1, PRR7, LAMTOR4, SELENOI, FOXM1, HEATR3, TSLIG3B, RANBP9, LARP4, PDGFRA, KDM8, TBL1XR1, LSM14A, UBR5, NCKAP1, IREB2, DERL2, FLCN, KMT2A, ACD, TEN1,
METTL1, SIGLEC11, RPL13A, WDR4, RNF168, PTMS, HEXIM1, ANKRD36, GET4, ZNF143, H4C7, CNIH4, H3C11, PTK2, SOCS3, TPRKB, VCF2, EIF4E2, TRMT6, TXNRD1, DPH2, POLR1G, SPMAP1, DNAJA1, ANKRD65,
CRK, ARHGAP5, PKN3, RPS2, USP32, MYCBPAP, SPIC, H4C8, GJA3, WDR26, RPS10, CCDC6, CEBPD, RAB23, ORC2, MGAT1, PAEP, TRIO, PIK3R2, NFKBIE, EIF3K, LIG1, HSD17B12, BET1, SVBP,
SLC25A10, CYP27B1, KCNC1, GATAD2A, FGFR1OP2, SOX9, DMRTC2, APH1A, ARHGDIA, DOLK, CBL, KPNA6, HAP1, DNAJB12, INTS4, TRIM28, LGALS9, ZNF658, NUDT16L1, WDR73, EXT1, C18ORF21, MET, RNF41, NISCH,
HOXC13, SLMAP, FANCI, NPM1, CREB1, KRTAP19-7, FAF2, FAM50A, SLX4, WDR70, RRP36, DLG5, DROSHA, ATIC, WASF2, RNF223, RAPGEF1, SOS1, CHCHD3, FANCM, YJEFN3, FURIN, BAZ1B, CIRSR, WARS2,
POU3F2, MIX23, SEPSECS, BRAT1, KRTAP9-6, AKR1B15, RILP, APOD, IMMT, REV3L, MAEA, MRPL24, ZW10, RMI2, C1orf122, CAMLG, TBC1D5, SUZ12, CRAMP1, PRKAR1A, CHD1, PDE12, ANKRD52, RHOG, RNASEK,
SINHCAF, FAM25A, PTPN1, ATXN10, UCHL5, H2AC25, PFDN4, FAM91A1, PABIR1, DDX1, VPS52, C19orf25, SOWAHC, COG2, LARP1, LUC7L2, RAB11FIP4, AQP7, MALL, PGAP6, TMEM11, PPA2, XAGE3, ARL1, SLC25A38,
LIN9, RPL15, SLC25A41, ZNF273, SHOC2, ZNF750, VPS39, GRAP, ZNF91, CTDNEP1, E2F1, MEAF6, RTRAF, RRAGA, TRAPPC13, KCTD10, CNGA1, CSK, ADAT2, CCNE2, IPPK, CNN2, MPRIP, TADA2A, UBXN7,
SP2, EAF1, DEF8, ZFX, ZFP36L2, PHF8, NECTIN4, PIK3CA, COG4, CD276, EDC4, PDCL3, POM121, SPNS1, MTRF1L, ZFC3H1, PSPC1, KIF22, PUM3, COA3, TM2D2, IGF2BP2, TSEN34, WDR59, UQCR11,
CCND3, PRRC2A, ELAVL1, TEAD1, MAFF, LDB1, THAP5, VPS16, EPC2, VPS4A, SCARF1, BRK1, GGTLC1, SPTSSA, PSMB11, KIFC1, LMNA, FAAP20, NUPR2, DPH6, NFRKB, TAF4, UFL1, CENPX, TADA3,
ARID1A, COXFA4, MEX3A, SORL1, POLQ, ATP2C1, ENDOG, CTC1, KLHL11, MICOS10, ZBTB2, RRN3, BAP1, UNC50, DOT1L, MAP2K7, SLC25A5, TAPT1, EEFSEC, ATP23, UBE2G2, TUBB4B, ITGB5, TOX4, CEMIP2,
CIT, UNC45A, KLF16, SNRNP48, EEF1A1, KIF14, TRMT61A, POLE3, RPL6, PPP1CC, SMARCC2, MESD, FERMT2, SEC62, INS, ELF2, KIAA1143, CUL2, PI4KB, RICTOR, LST1, GATAD1, COX6B1, ODR4, KRTAP10-9,
BRPF1, PIK3CB, NME2, MELK, SUMO2, UBR2, COX19, NRDC, TLN1, KRTAP5-3, TMEM50A, JMJD6, TIMM8A, PIAS1, RSU1, PYM1, FAAP100, SCAF1, PNKP, C3orf38, TM9SF3, RGP1, CPD, ADAM33, BRIP1,
TNPO1, FOSL2, KCNJ9, ZNF730, GAB1, RBM45, SMOX, DCAKD, GNA13, SLC25A51, CHRNG, CITED4, SPRR1A, ZNF593, VPS54, KRTAP5-1, EIF1AY, KRT8, RPL7L1, TACC3, HNRNPF, SMIM3, SETDB1, RPP25L, MAPKAP1,
PIGY, ZC3H13, ARHGAP11A, LSM12, HNRNPA1, CAPN9, ARHGEF11, HSBP1, MYBL2, MBTPS2, TAX1BP3, CIAO2A, G6PD, GOT2, TNRC6A, PSENEN, CCDC43, PDCD5, BPNT1, LEMD2, FCGR1A, RNF181, ARMC5, COG6, BLTP2,
XYLT2, EGLN1, FBXO40, USE1, MED10, POT1, CXCL1, ODF1, FASN, LIN54, ANKRD11, YEATS2, AIP, IBA57, KRTAP19-6, ZNRD2, HSD3B1, CHTF8, MBTD1, AJM1, SPECC1L, MIOS, CWC25, RPSA, GOLGA3,
CNOT9, KATNB1, IRS2, ZC3H3, IGLON5, TECR, YWHAZ, PHF12, GPI, SAMD4B, RPRD1B, HOXB9, RPL35A, CROCC, LIMD2, ASS1, ARHGEF3, KAT6A, MRE11, PDCL, LAGE3, BNIP3, NSMCE2, FAM174C, HECTD1,
DCTN1, DSCC1, FBLIM1, UFC1, SPRR1B, BMPR1A, SCG5, DPH1, KDM1A, PDPR, GET1, DIAPH3, KLRC2, PC, NUP58, PRDX2, RPL36A, TBC1D28, LCE1F, PTCD1, TOR1AIP2, ZSWIM8, EIF4ENIF1, HSF1, RPL21,
UBALD2, GABARAP, TUBB2B, RHOA, RFWD3, GPATCH1, UBE2H, PSMG1, UQCC3, NUP35, SEPHS2, SEC23IP, TMEM165, DICER1, ATAD2, STK11, UFM1, PPT2, UBE2V1, LMTK1, ZFP69, SMG1, PIGH, RSAD1, RPL23A,
EEF1E1, B4GALT7, SFTA2, ZNF468, KIF18B, BLOC1S2, FAR2, PTAR1, PSTK, CFAP57, TAF1D, IDH3A, ZNF217, SOX2, H3-4, FOXL2, ARPC2, SHLD2, FNDC3B, ADAT3, STN1, ZBTB45, KLF5, CDIN1, PRDM10,
PARL, CXCL2, ZNF486, ELK1, ACSL3, NASP, ABHD17A, RBIS, UBC, IER5L, VCL, DNLZ, TLCD1, ARL8B, DUXA, SMG8, NAV1, ORC3, DUSP22, MUS81, SCNM1, P2RX2, DPPA2, LCE2C, SNRPD3,
SURF4, LENG1, NPB, GMNN, ITGAV, UBA5, BARD1, PPY, LAMTOR1, CHTF18, MARK2, MTMR4, THAP12, ABRAXAS1, PDCD6IP, SLX9, VPS29, ADH5, NHERF4, ZNF511, KRTAP21-1, ALG10B, EIF5B, TOR2A, CMC1,
GOLT1B, PIGS, ACVR1, SSBP3, BMF, BBLN, ATP5ME, NACA2, TRAF7, ASCC3, CCDC137, KIFBP, ZNF578, CYFIP1, MEN1, ALG8, UCN, HACE1, UBE2T, KMT2B, EXTL3, VPS53, SETD5, SMO, EIPR1,
TYRO3, ELMO2, ELOVL1, HNRNPA0, RDM1, CDC25B, CA5A, RAB6A, GPAT2, CDK6, NCSTN, PDE6G, WDR36, PEF1
